Lymphoma_Lam08_1502genes
Homo sapiens, GeneSigDB

Table S5. Fig4a ABC STAT3diffgenes

Tissue: Lymphoma
Study organism: Human
Platform: Custom cDNA Array
Source paper: PMID 18160665, TableS51

Genes (912):
PDS5A, BLNK, PIAS2, WEE1, KCNA3, SPTLC2, VBP1, CLPP, RGS3, SIN3A, MBD6, DAPP1, MRPS15, ACY1, PSMD6, PPP1R15B, KLHL5, VASP, MFSD8, ADGRE5, LARP1B, BCAS2, AUP1, SLC15A2, SYK,
UBQLN2, SNAP23, BAD, CRTC2, LGALS1, MNDA, GNB3, BCL2, EPRS1, TMEM109, GRB2, ZNF17, AEN, PPP6R2, AKAP1, POU2F1, TFAM, PTGES3, TNFAIP3, PHB2, MAP3K8, PSPC1, MAL, THRAP3, CYP2A6,
TACC1, MMP1, CMTM6, HSP90B1, ZAP70, PTPN1, PDCD4, SCYL1, C5AR1, ATP2C1, TP53BP2, PDCD2, PTK2B, ZNF784, MDH1, SPARC, FAIM, PTPRJ, ADSS2, IGF2R, SYT17, CLK3, CALM1, STAT3, CARMIL1,
UGP2, GSTO1, YIF1B, RUFY2, KATNA1, MTHFD2, CCDC191, OGT, NFKB1, PARVG, HIF1A, CDC42, TUBB, GABARAPL2, MAML3, ING1, HAUS6, ID2, EIF4E, NME1, IL4R, CHEK1, CDK4, MX2, CD53,
NFKBIA, EP300, BTF3, SPTB, RAC1, POSTN, ROR1, MYB, NFATC4, MCM4, ISG20, NR4A1, ANTXR1, RABGAP1L, CS, MYD88, STK38, ASNS, SLC35E1, CFAP20, EI24, HOXB8, SGK1, LCK, HVCN1,
RMDN1, PRP4K, COPS5, UCK2, CCNA2, PAICS, HPRT1, STK38L, CAMK2D, CANX, IL10RB, TNRC6B, RHEB, USP9X, CTR9, CSE1L, SSBP1, IL6, NCOA2, ZFP3, RFC4, RB1, SPDYE1, GLS, FLI1,
YWHAQ, IRF8, PRKG1, UBE2H, DLD, HCK, CHD1, GLIPR1L2, CSTB, UBE2J1, MAPK1IP1L, HOXB13, RHBDD1, ELF4, PIK3R2, ITGA5, GOLGA6A, ALKBH1, GIPC1, TCF12, TNFRSF1A, CDKN3, BCLAF1, HLA-DPB1, CPLANE1,
TOP1, ZNF528, TMED10, DDX18, ENO1, UBA1, PTN, FNIP1, PIAS1, DBNDD2, CD180, CLOCK, BRD4, BRWD3, ELN, IRF4, VRK2, IL21R, LMNB1, DNAJC7, PDIA4, RAD1, ATP8A1, TSC2, TP53BP1,
PRPS1, KDM4C, PPP2CA, PTDSS1, NUP50, BLTP3A, MAP3K14, EPO, SRF, PGAM1, PRSS1, AK2, PPP3R1, RFC3, LSM6, SPG7, LNPK, PPP1R15A, ARPC2, KDM1A, PDIA3, HSD17B12, ACP3, EIF4E2, SLC2A5,
CHD2, F2, DYRK3, BNIP2, MAX, NDUFV2, TXNRD1, WDR91, PPP1R9B, CDK7, MME, PPP2CB, ENO2, ARHGDIB, TRAP1, RFTN1, ALDH5A1, BTNL9, TNK2, STK24, CSMD2, BTG1, ATP5PF, YY1AP1, ARIH2,
RIOK2, FOXO1, RRM2, GNAQ, PSMD14, DNAJC10, TAC4, AK1, EIF4G2, LILRB1, PDHB, NRG1, CORO1A, CD27, ERG28, STRBP, DAD1, GNB2, ATAD1, FUT8, POLA2, SPRYD7, SLC9A8, RPS6KB1, RPS6KA1,
NFKB2, PRDX4, WIPF1, ELK1, ATG12, CAB39, FTSJ1, CENPE, CD40, DDB1, SPARCL1, MYC, ATP5PO, PRPSAP2, CALR, FEN1, ANGPTL1, RXRB, WSB1, ZXDC, SERTAD2, UBE2A, FGD3, STAG1, IFI30,
TRIM37, PCOLCE2, EEF1B2, CDT1, MCL1, ADARB1, JMY, LITAF, TRAM1, ENG, YWHAZ, FH, EGLN1, SSH2, NEDD8, PRPF4, PTP4A1, ATF5, SLA2, BAG3, MARCHF1, PSMF1, ATP6AP1L, IK, LRRC8B,
TMEM50A, PNPLA7, CMPK1, DNA2, CD48, LDHA, CSNK1A1, ELAC1, MTHFD1, RNF19A, TDG, CDK14, TM7SF3, PTPRZ1, MED23, GOT2, CEP55, HIF3A, SLC26A2, MARCHF3, TXK, SRP9, CD36, UBE2D1, TNF,
CRYBG1, TTC13, ADORA2A, CTSL, E2F4, GLUL, FZD7, SKA3, TMEM123, ASAH1, AC091390.3, REEP5, H3-3B, COX14, CD55, BMPR2, PTPN9, HMGA1, ITSN2, CD164, MAD2L1, NCOA4, CD37, GRK2, LRR1,
GOLM1, VIM, GNG10, RNASET2, MMP17, RLF, NRAS, TANK, RANBP9, SLC30A4, CSNK2A1, PPP4C, DCLRE1A, DUT, KLF6, NOP56, CD44, CCNH, AIMP1, NSMAF, FADD, CCN1, PRKACA, MAPK1, LCP1,
PPP1CA, NPAT, WDR5, RASA2, RAB1B, DENND3, CCNL1, PRKCB, RPLP0, IL24, JPT1, UBE3C, SLC2A3, TSG101, TGDS, MEX3C, DCTD, PRR11, RHOC, SRP14, BIRC5, CYB5B, CD6, CDC123, IL17RA,
PCNA, CCDC110, IGHG1, EBF1, RASGRP2, LTA, MRPS10, SWAP70, BORCS8-MEF2B, CHUK, HDAC3, FUBP1, CCNDBP1, CXCR5, ULBP2, SIAH1, TUBG1, MZT1, BIRC3, GAPDH, GLRA3, PTPN13, GTF2F2, SOX4, TYRO3,
GEM, ATP5F1B, MNAT1, CYCS, CRISP3, MMP13, DCK, UNC93B1, SIAH2, FGF5, MANF, PBK, ESCO2, IER5, SZRD1, PLCG2, UBE2S, PPAT, CTH, ELOC, NECAP2, GATA6, ATF4, DESI2, TOP2A,
TGFA, ARL2BP, ANAPC2, FAF1, TMEM131L, VPS39, ZFP36, GOT1, CCNI, MYO9A, ATE1, PGRMC1, ZNF783, PFN1, F2RL2, KIT, DPF2, ITGB1, RAB2A, ATF7IP, PPP1R8, TUBA1A, CTNNB1, PSME3, ANKRD17,
CD1A, UVRAG, NET1, ZBTB14, CNOT11, NFATC1, VEGFA, FERMT2, RERE, H2AX, PPP2R3B, OTUB1, COL9A2, GNL3, HNRNPC, GLA, DHRS9, NDUFA8, POU2AF1, SOCS1, PTPN2, AKT1, PPP6R1, DAP3, VPS35,
KLF13, TMEM41B, SRPK1, IKZF1, CTNNBL1, XRCC5, LHFPL1, GPI, ACTR2, CD99, PPIB, MAP4K1, CTLA4, ZMIZ1, PPP2R1A, SOS1, BANK1, PLCB4, CRK, ELL2, NIPA2, CTSA, RHOH, GNAI3, TUBA4A,
MED13, MCAM, DNMT1, ITGA6, CETN3, SUPT3H, BUB1, RIPOR2, WDR1, NAMPT, NOLC1, ZNF605, OCLN, EIF4G1, UBE2V1, NUP153, RAD21, ITGB6, ABTB1, TMEM156, C7, PDSS1, PLK4, TMEM134, PES1,
CSK, MS4A1, PRKCZ, ZNF248, EML6, RBM5, PPP2R2A, NCF2, C4orf46, COPE, GIT2, CCDC93, CTSW, PARG, SAP130, FAS, RBM4B, EMB, CLK1, SCD, EIF2S2, SRSF3, CDK2, BBX, VPS37B,
IQCB1, MYO1G, ACTG2, RPS6KA3, RAP1A, RUNX3, CCT3, RCN2, COL15A1, RALA, SLC7A5, TUFM, MATR3, PTBP1, IL10, CCDC86, RASGRP1, PRMT1, KLF12, HADHB, KDELR1, ZNF394, EIF2S1, COTL1, RAP1GAP2,
GNB1, MFNG, GPR183, CLCN7, NASP, SERF1A, IDH3A, PON3, TPI1, UQCRC2, MRPL11, SSR4, DAP, CUL2, SRP72, EDEM3, ENTPD1, TMEM167B, ILK, KPNB1, GLRX, NSD2, LAMTOR1, RAN, POU2F2,
LTAP1, LY6E, JUNB, RAB5C, RCC1, MMP14, AKT2, SCN3B, DOK1, RAB10, FTL, LSM12, RUVBL2, EWSR1, MAPKAPK2, ATF3, METTL25, DNAH1, POLE3, ERCC3, MELK, WDFY4, HLA-DOB, GCLC, DMXL1,
AHI1, CBLB, NUCLEOLIN, SLC25A5, DUSP5, SUMO1, NCOR2, SRPK2, PRKAR1A, BCL7A, ACTB, FGF11, MED14, RPL13, PHC2, GNG2, SNW1, EIF3E, CLECL1, PLK1, OXSR1, IMPDH1, MRPL19, PDCD5, DCP1A,
PNP, RAP1B, LRP4, KDM4B, PRKD3, IDI1, AK9, ELOVL5, TRIP10, KLRC4, MRPL43, CNOT6L, RHOA, XPO1, BCL2L1, TFRC, STK11, EXOC5, SLC39A14, RAD52, DGKA, GNAI2, BTK, SLC25A38, EBI3,
PLEK, AIFM1, MBNL1, GARS1, DDX17, BZW2, SOCS3, PPP6C, IDH3G, JAK1, TPP1, PLOD2, JUN, ZNF117, ACTG1, CLEC2D, DHX57, ZMIZ2, YWHAE, EIF1AX, FCRL2, BCL11A, DR1, ASPM, MCTP2,
ZFAND6, FAM117B, TGFB2, WDR11, FN1, LYN, FBXW11, HMGB2, MAP2K1, SUN1, DIPK2A, PPM1A, AGER, TXN, ZNF154, EIF2B1, MAFG, TSPAN13, RARG, MRE11, NEK6, SCARB2, CCR7, PIGF, COPS4,
CD1D, PCNX4, EPS8, RGS14, ACTN1, HSP90AA1, XYLT1, DHFR, PGD, FCRL4, STAG2, EAF2, BUD31, L3MBTL1, BCL3, RRM1, HSPA9, RAD51, RAB11A, CNOT9, NOMO1, IGF2BP3, TLR10, NCAPH, BTG3,
NIN, FAR1, HTR3A, IL18RAP, FTH1, DNAJA2, PPIL4, SCARB1, RRBP1, REXO2, RAD23A, KPNA3, INPP5A, SACK1A, ZNF148, CAT, PIEZO1, TESC, R3HDM4, TRAF2, CDKN1A, TTN, MECP2, PRELID1, ELOA,
PPP2R5A, CHID1, TLX1, ATP11B, RPS15A, ICAM1, CCDC50, GRAP, TLE5, RHBDL2, TSPAN32, AHR, TFCP2, CDK9, KLHL14, GLO1, XDH, ZFAND5, C5, CEBPZ, IL2RA, BIRC2, ACOT7, SDHB, CCNB1,
OSTF1, ST8SIA4, CDK6, MMP2, PAIP2, RBPMS, SACK1G, BCL2A1, STAT5B, APEX1, RPP30, BRCC3, IL16, WDR33, ATP2A3, BCAS4, SNX2, SDC2, PHACTR1, BTLA, RTN4, SLC38A2, HCLS1, CENPA, HMGN2,
EPHB6, TOR1A, GSPT1, EIF5, ACP1, CD82, CSNK1D, DYRK1A, KMT2C, GMPS, RPL10, ENPP2, LMO2, AKT3, CEBPB, ITIH4, RAC2, CFLAR, XCL1, PTPRN2, GCA, ARL8B, GTF3C2, NPM1, KBTBD8,
SEC62, PBXIP1, CCDC18, AURKA, CHAF1A, PLOD1, MPV17, HSPA5, PPM1G, POLR2B, ETS2, BACH2
